microRNA set: GO0045908 negative regulation of vasodilation
Species: Mus musculus
Database: miEAA, miRWalk GO mature

microRNAs (4):
mmu-miR-136-5p, mmu-miR-150-5p, mmu-miR-31-5p, mmu-miR-425-5p
